Kinase: NPR2 (natriuretic peptide receptor 2)
Organism: Homo sapiens
Source: KEA3, HIPPIE library
Content: binding partners from HIPPIE

Interacting proteins (8):
NUMA1, NPR2, MOV10, CDC37, HESX1, NPPB, NPPC, HSP90AB1
